positive regulation of glucose metabolic process
Rattus norvegicus, Gene Ontology annotations

Any process that increases the rate, frequency or extent of glucose metabolism. Glucose metabolic processes are the chemical reactions and pathways involving glucose, the aldohexose gluco-hexose.

Identifier: GO:0010907
Synonyms: positive regulation of glucose metabolism
Parent terms: is a regulation of glucose metabolic process; is a positive regulation of carbohydrate metabolic process; is a positive regulation of small molecule metabolic process
Regulates: positively regulates glucose metabolic process
Child terms with annotated genes: positive regulation of gluconeogenesis (33); positive regulation of glycogen metabolic process (29)
Aspect: biological process
Evidence codes: IDA direct assay; IEA electronic annotation; IMP mutant phenotype; ISO sequence orthology; ISS sequence or structural similarity

Genes annotated directly (7):
- Irs2 (insulin receptor substrate 2): involved in, IEA; ISO
- Mup4l1 (major urinary protein 4 like 1): involved in, ISS
- Slc45a3 (solute carrier family 45, member 3): involved in, IEA; ISO
- Slc25a12 (solute carrier family 25 member 12): involved in, IMP PMID:19764902
- Rgn (regucalcin): involved in, IDA PMID:16817230
- Gpld1 (glycosylphosphatidylinositol specific phospholipase D1): involved in, ISS; ISO
- Src (SRC proto-oncogene, non-receptor tyrosine kinase): involved in, IMP PMID:19230846

Genes annotated directly: involved in, ISO (5):
- Akt1 (AKT serine/threonine kinase 1)
- Pmaip1 (phorbol-12-myristate-13-acetate-induced protein 1)
- Ins2 (insulin 2)
- Irs1 (insulin receptor substrate 1)
- Akt2 (AKT serine/threonine kinase 2)

Further genes annotated to more specific terms (57):
Adcy10, Adra1b, Arpp19, Avpr1a, C1qtnf2, Cd36, Cd36l1, Creb1, Cry1, Ctdspl2, Cyp2j4, Ddb1, Dgat2, Dyrk2, Epm2aip1, Esrrb, Foxo1, Gcg, Gck, Gpt, Hif1a, Hmgb1, Hnf4a, Igf1, Igf2,
Insr, Kat2a, Kat2b, LOC134486712, Nnmt, Oprm1, Phka1, Phkb, Phkg2, Ppara, Ppargc1a, Ppp1ca, Ppp1r3b, Ppp1r3e, Ppp1r3g, Ppp4r3a, Ppp4r3b, Prkaa1, Prkaca, Prkag1, Prkag2, Prkag3, Pth, Ptpn2, Sirt1,
Sirt7, Sorbs1, Stk11, Supt20h, Tcf7l2, Tox4, Wdr5
